Organism: Schizosaccharomyces pombe
Source: PomBase single-locus phenotype annotations

Genes whose perturbation gives this phenotype (3):
- gma12 (Golgi alpha-1,2-galactosyltransferase Gma12): gma12::ura4+ (disruption, Not assayed or wild type, Substance quantification) PMID:9839953
- gmh3 (alpha-1,2-galactosyltransferase Gmh3): gmh3::LEU2+ (disruption, Not assayed or wild type, Substance quantification) PMID:9839953
- srp54 (RNA-binding signal recognition particle subunit Srp54): srp54+ (wild_type, Knockdown, western blot used in manual assertion) PMID:7969124

Phenotype: decreased level of glycosylated protein in cell
A cell phenotype in which the amount of glycosylated protein measured the cell is lower than normal when the cell is in the vegetative growth phase of the life cycle. Total protein or a specific protein may be affected.
Identifier: FYPO:0003447
Synonyms: decreased cellular glycoprotein level; decreased glycosylated protein level during vegetative growth; decreased level of glycosylated protein in cell during vegetative growth; reduced level of glycosylated protein in cell
Parent terms: is a decreased protein level during vegetative growth
